regulation of peptidase activity
Homo sapiens, Harmonizome dataset GO Biological Process Annotations 2015

Any process that modulates the frequency, rate or extent of peptidase activity, the hydrolysis of peptide bonds within proteins. (Gene Ontology, GO_0052547)

Link: http://amigo.geneontology.org/amigo/term/GO:0052547
Set type: biological process

Genes (362):
A2M, ACER2, ACVR1C, ADRM1, AGT, AHSG, AIFM1, AIM2, AKIRIN2, AKT1, ALOX12, AMBP, ANOS1, ANP32B, APAF1, APLP2, APP, AQP1, ARL6IP5, ARRB1, ARRB2, ASPH, AVP, BAD, BAK1,
BAX, BCAP31, BCL10, BCL2L10, BCL2L11, BCL2L12, BCL2L13, BEX3, BID, BIRC2, BIRC3, BIRC5, BIRC6, BIRC7, BIRC8, BOK, BST2, C3, C5, CARD16, CARD17P, CARD18, CARD8, CASP1, CASP10,
CASP14, CASP2, CASP3, CASP7, CASP8, CASP8AP2, CASP9, CAST, CAV1, CCK, CCN1, CCN2, CD109, CD27, CD44, CDH1, CDKN1B, CDKN2D, CFLAR, CIDEB, CLPX, COA8, COL28A1, COL4A3, COL6A3,
COL7A1, CPAMD8, CR1, CRADD, CRB2, CRIM1, CRYAB, CSNK2A1, CST1, CST11, CST2, CST3, CST4, CST5, CST6, CST7, CST8, CST9, CST9L, CSTA, CSTB, CSTL1, CTSH, CYCS, CYFIP2,
DAP, DAPK1, DDX3X, DELE1, DHCR24, DIABLO, DLC1, DNAJB6, DPEP1, ECM1, EGLN3, EIF2AK3, EPHA7, F2R, F3, FABP1, FADD, FAM162A, FAS, FASLG, FBLN1, FETUB, FIS1, FN1, FNIP1,
FOXL2, FURIN, GAS6, GPC3, GPER1, GPI, GPX1, GSN, HERPUD1, HGF, HIP1, HMGB1, HMSD, HRG, HSPD1, HSPE1, HTRA2, IFI16, IFI27, IFI6, IFT57, IGBP1, IL24, IL6, INTS1,
ITIH1, ITIH2, ITIH3, ITIH4, ITIH5, ITIH6, JAK2, KLF4, KNG1, LAMTOR5, LCK, LCN1, LEF1, LXN, MAP2K5, MAP3K5, MAPK12, MAPK9, MDM2, MEFV, MEN1, MGMT, MICAL1, MMP14, MMP9,
MRTFA, MT3, MTCH1, MUL1, MYC, NAIP, NDUFA13, NEK5, NGF, NGFR, NKX3-1, NLE1, NLRC4, NLRP1, NLRP12, NLRP2, NLRP3, NOD1, NODAL, NOL3, NRDC, OPRPN, P2RX1, PAK2, PAPLN,
PARK7, PAX2, PCID2, PCOLCE, PCOLCE2, PCSK1N, PDCD2, PDCD5, PDCD6, PEBP1, PERP, PI15, PI16, PI3, PICALM, PIDD1, PINK1, PLAUR, PMAIP1, PML, POR, PPARG, PPM1F, PRDX3, PRDX5,
PRELID1, PROS1, PSMD14, PSME1, PSME3, PSME4, PSMF1, PTTG1, PYCARD, R3HDML, RACK1, RAF1, RAG1, RECK, RENBP, REST, RFFL, RIPK1, RNF34, ROBO1, RPS27L, RPS6KA1, RPS6KA3, S100A8, S100A9,
SENP1, SERPINA1, SERPINA10, SERPINA11, SERPINA12, SERPINA3, SERPINA4, SERPINA5, SERPINA6, SERPINA7, SERPINA9, SERPINB1, SERPINB10, SERPINB11, SERPINB12, SERPINB13, SERPINB2, SERPINB3, SERPINB4, SERPINB5, SERPINB6, SERPINB7, SERPINB8, SERPINB9, SERPINC1,
SERPIND1, SERPINE1, SERPINE2, SERPINE3, SERPINF1, SERPINF2, SERPING1, SERPINH1, SERPINI1, SERPINI2, SFN, SFRP2, SH3RF1, SIAH2, SIRT1, SLPI, SMAD3, SNCA, SORL1, SOX2, SOX7, SPINK1, SPINK13, SPINK14, SPINK2,
SPINK4, SPINK5, SPINK6, SPINK7, SPINK8, SPINK9, SPINT1, SPINT2, SPINT3, SPINT4, SPOCK1, SPOCK3, SPP2, SRC, SSPOP, TBC1D10A, TFAP2B, TFAP4, TFPI, TFPI2, THBS1, TIMP1, TIMP2, TIMP3, TIMP4,
TNF, TNFAIP8, TNFRSF10A, TNFRSF10B, TNFSF10, TNFSF14, TNFSF15, TP63, TPD52L1, TRADD, TRAF2, TRIAP1, UACA, UCHL5, UMODL1, USP14, USP47, VCP, VEGFA, VIL1, VTN, WFDC1, WFDC10A, WFDC10B, WFDC12,
WFDC13, WFDC2, WFDC3, WFDC5, WFDC8, WFIKKN1, WFIKKN2, WNT3A, WNT9A, XDH, XIAP, YWHAE
